Organism: Homo sapiens
Source: miEAA, GO Annotations indirect mature

microRNAs (30):
hsa-miR-7855-5p, hsa-miR-222-5p, hsa-miR-4799-3p, hsa-miR-5588-5p, hsa-miR-542-3p, hsa-miR-4518, hsa-miR-877-5p, hsa-miR-18a-5p, hsa-miR-26b-5p, hsa-miR-4642, hsa-miR-16-1-3p, hsa-miR-1266-5p, hsa-miR-193b-3p, hsa-miR-615-3p, hsa-miR-8087, hsa-miR-30a-5p, hsa-miR-5002-5p, hsa-miR-4320, hsa-miR-7161-5p, hsa-miR-4728-3p, hsa-miR-4720-5p, hsa-miR-374c-3p, hsa-miR-6866-5p, hsa-miR-124-3p, hsa-miR-3664-3p,
hsa-miR-548u, hsa-miR-5580-3p, hsa-miR-4637, hsa-miR-5580-5p, hsa-miR-24-3p

microRNA set: purine-specific mismatch base pair DNA N-glycosylase activity (GO:0000701)
